Organism: Homo sapiens
Source: Harmonizome
Sets of proteins targeted by drugs by data aggregation

[125I]KISSPEPTIN-54 (HUMAN): KISS1R
CINOXACIN: TOP2A
REVUMENIB CITRATE: MEN1
KE 108: SSTR4, SSTR1, SSTR3, SSTR5, SSTR2
ELIGLUSTAT TARTRATE: UGCG
S24773: MTNR1A, MTNR1B
19(R)-OH-PGE2: PTGER2
FOSPROPOFOL: GABRB3, GABRB2, SCN2A, SCN4A
CXCL10: CXCR3, CCR3
  chemokine (C-X-C motif) ligand 10. This antimicrobial gene encodes a chemokine of the CXC subfamily and ligand for the receptor CXCR3. Binding of this protein to CXCR3 results in pleiotropic effects, including stimulation of monocytes, natural killer and T-cell migration, and modulation of adhesion molecule expression. [provided by RefSeq, Sep 2014] (NCBI Entrez Gene Database, 3627)
CORTISTATIN A: CDK19, CDK8, ROCK1, ROCK2
SEW2871: S1PR1
SOLIFENACIN SUCCINATE: CHRM2, CHRM3
MP-A08: SPHK2, SPHK1
ΑΒ-MEATP: P2RX1, P2RX4, P2RX3, EHMT2
COMPOUND 1 [PMID: 24900608]: GPR39
ALT-803: IL15RA
TOFACITINIB CITRATE: JAK1, TYK2, JAK3, JAK2
UROCORTIN 3: CRHR2
ALATROFLOXACIN MESYLATE: CCL18
LARAZOTIDE ACETATE: CHRNB4, CHRNA3
EFEPOETIN ALFA: EPOR
BREMELANOTIDE ACETATE: MC4R
LUTETIUM LU 177 DOTATATE: SSTR1
D-KYNURENINE: HCAR3
L-692,429: GHSR
COMPOUND 3 [PMID: 29633584]: KDM6B
HARMOL: RAD54L, RACGAP1, HSD17B10, CYP2D6, EHMT2
INDOMETHACIN SODIUM: PTGS1, PTGS2
PIMETHIXENE: CYP2D6
AESCULIOSIDE IIC: TOP1

Collection: DGIdb Drug Targets 2026
